Pierson syndrome
Rattus norvegicus, Rat Genome Database disease ontology annotations

A syndrome characterized by nephrotic syndrome with diffuse mesangial sclerosis, proteinuria, microcoria, absence of the pupillary dilator muscle in the iris, ciliary muscle atrophy, and abnormal eye development with lens-shape, retinal and corneal anomalies that has material basis in homozygous or compound heterozygous mutation in the LAMB2 gene on chromosome 3p21.

Identifier: DOID:0060852
Synonyms: congenital nephrotic syndrome with ocular abnormalities and congenital myasthenic syndrome; microcoria and congenital nephrotic syndrome; microcoria-congenital nephrosis syndrome; microcoria-congenital nephrotic syndrome
Parent terms: is a autosomal recessive disease; is a nephrotic syndrome; is a pupil disease; is a Multiple Abnormalities; is a Eye Abnormalities
Evidence codes: ISO sequence orthology; ISS sequence or structural similarity

Genes annotated directly (3):
- Dicer1 (dicer 1 ribonuclease III): ISO from ClinVar PMID:19556464
- Lamb2 (laminin subunit beta 2): ISO from OMIM; ISO from ClinVar PMID:14136829; ISO from CTD PMID:15367484; 3 more
- Tns2 (tensin 2): ISS from MouseDO
